GO term: interleukin-17-mediated signaling pathway
Species: Danio rerio
Database: Gene Ontology annotations
Description: The series of molecular signals initiated by interleukin-17 binding to its receptor on the surface of a target cell, and ending with the regulation of a downstream cellular process, e.g. transcription.
Identifier: GO:0097400
Synonyms: IL-17-mediated signaling pathway; IL-17-mediated signalling pathway; interleukin-17-mediated signalling pathway
Parent terms: is a cytokine-mediated signaling pathway; part of cellular response to interleukin-17
Aspect: biological process
Evidence codes: IBA biological aspect of ancestor; IEA electronic annotation

Genes annotated directly (3):
- traf3ip2b (TRAF3 interacting protein 2b): involved in, IEA
- traf3ip2l (TRAF3 interacting protein 2-like): involved in, IEA
- traf3ip2a (TRAF3 interacting protein 2a): involved in, IEA

Genes annotated directly: involved in, IBA (5):
il17ra1a, il17rc, il17rd, il17rel, wu:fl23c11
